# GTEx Thyroid 20-29 vs 70-79

Organism: Homo sapiens
Source: Enrichr library GTEx Aging Signatures 2021
Set type: genes differentially expressed between older and younger samples
Resource: https://gtexportal.org/

Up-regulated or higher (250):
CFAP95, LINC00517, BRCC3P1, HBG2, SMARCE1P1, PTCHD4, RPA4, LRRC19, OLIG1, LOC729707, LINC01068, BNIP3P33, H2BC9, CACNA1B, TBC1D3L, ADGRE3, LRRC52-AS1, DUX4L26, LINC01531, PCDHA8, NXF3, SLC6A15, SERPINE1, LINC01714, LINC00479,
SPATA18, LOC574538, EGR3, TNFSF14, H2BC7, HMGA2, LPA, LINC02544, GATA1, CXCL1, H2AC7, TERLR1, PF4, SLC6A12-AS1, CACNA2D3-AS1, LRRC52, FGB, SPMAP2, CA1, RPS5P4, HMGA2-AS1, AGR3, HSF4, MT1H, H2BC18,
C7orf57, CIMIP2A, PPP1R8P1, C22orf31, LOC100422263, HBQ1, PCDHA2, MAPK8IP1P1, CRHR1, AZU1, KRTAP5-11, GREM1-AS1, PKN2-AS1, TTR, RHAG, LOC100421336, RGS9BP, SLED1, CLC, CPNE7, SLCO1B3, MELTF-AS1, TEX46, EPHA5-AS1, RPL23AP49,
PDHA1P1, LOC100419679, PRM2, LINC02018, EMX1, WNT10A, CATSPER4, PIK3C2G, RNU6-1039P, RPS3AP38, SGO1-AS1, UTS2R, CSAG1, GDF15, LOC102724428, GPR12, APOC3, MIR663AHG, FAM27E3, GABRB2, CELP, AIRN, PRL, MYCL-AS1, DRD4,
RPL12P25, SLC30A8, APOA2, CEACAM3, ZNF285CP, LMNTD2-AS1, DEFA4, REXO6P, TMEM246-AS1, CT66, HBA1, CYP4F32P, IL6, ERICH3, PAH, LINC03041, RPL21P99, RPL32P32, RN7SKP161, ERRFI1-DT, SYT12, TMEM174, LOC102724560, ABCA13, H4C5,
HBB, LINC02398, SPTA1, ZBBX, RPL13AP12, VCX3B, LINC01990, LOC340268, KRTAP5-1, NDUFAB1P1, RN7SL180P, PASD1, CDR2-DT, CXCL8, LOC101927023, FMO3, THAP12P10, HBA2, RBMS3-AS1, CADM2, H4C2, SLC2A3, CP, HNRNPMP1, PRM1,
ALAS2, KASH5, POU2AF3, NPFFR1, POU5F2, POU3F4, RN7SL233P, ZSCAN10, HSPA1B, LOC442028, C8orf34-AS1, PROK2, LINC00222, LOC101929532, RPS10P11, SOX14, HSPA6, CXCL2, LINC02749, APOH, ANKRD20A1, PLK5, HSPA1A, OXR1-AS1, QRFPR,
SPATA19, KLRC2, PCDHA5, COPS5P2, OR7E28P, DUXAP8, HES5, RPL7AP22, PAX2, FKBP6, CAP2P1, IGSF23, HBM, MS4A3, TPTE, PAGE2B, ORM1, IFNG, SNORD14E, FMO6P, GPR15, CCL3, CPAMD8, H2BC26, KCNMB2,
MEIG1, LNCTAM34A, MUC16, UNC5B-AS1, PTTG2, BHLHE40, LOC101927495, BTNL3, DEFA3, SLC34A2, LINC01444, IL2, SLC4A1, LINC00112, CSF3, DMRT1, GYPA, STC1, EPHA5, TCIM, GATA5, LOC105375431, ERVV-2, TBR1, LINC02872,
LOC157273, SPACDR, PURPL, PPBP, HBD, AKAP4, SMCO2, ANKRD30B, LINC02560, AHSP, CXCL3, SPAG6, CCL11, LOC100419824, NCAPGP2, LMO7DN-IT1, SOAT2, CFAP299, HBG1, NKAIN4, LOC105375166, ODAD2, SMKR1, SLC13A5, LINC02355

Down-regulated or lower (250):
A1CF, ACTA1, ADAMDEC1, ADIG, ADIPOQ, ADRA1B, AFF2, AKR1B10, AKR1B15, AKR1C2, AMPD1, APOL4, ARL14EPP1, ASPM, AURKB, BBOX1-AS1, BHMT, C10orf71, C11orf91, C1orf87, C2-AS1, CALCA, CAP1P2, CAPNS2, CARTPT,
CASP14, CASR, CBLN2, CCDC73, CCL24, CCR1, CD163, CD180, CD19, CD1B, CD1E, CD300LG, CEP55, CHRNA9, CIDEC, CKAP2L, CKM, CLCA2, CLDN2, CLSPN, CLVS1, CNMD, COL9A3, CPXM1, CR2,
CRISPLD2, CSRP3, CST4, CXCL13, DACT2, DCAF12L2, DCD, DHRS9, DIO1, DIO3, DPEP1, DPP10, DPPA4, DSG3, E2F8, EDAR, EMBP1, ESCO2, FBXO40, FER1L6, FETUB, GLP2R, GPAM, GPD1, GPR87,
GPX2, GRHL3, GRIA3, GSDMA, GSDMC, H3C9P, HAMP, HHIPL2, HLA-DPB2, HLA-DQB2, HPDL, HPGD, HPYR1, HS6ST2, HSPA8P7, HTR3C, ICOSLG, IGF2BP3, KARS1P2, KLB, KLF14, KLHDC7A, KLHL40, KRT16, KRT18P38,
KRT5, KRT6A, KRT6B, KRT6C, KRT78, KRT8P10, LEF1, LEF1-AS1, LETM1P1, LGALS17A, LHCGR, LINC00261, LINC00543, LINC01088, LINC01342, LINC01519, LINC01755, LINC01960, LINC01968, LINC02037, LINC02273, LINC02285, LMNTD1, LMOD2, LOC100129138,
LOC100420580, LOC100421622, LOC100653233, LOC100996333, LOC101928228, LOC101928932, LOC101929439, LOC102724594, LOC400553, LOC401463, LOC441907, LOC644584, LOC654780, LRRC31, LRRC4, LYZ, MARCO, MB, MEP1A, MIR2117HG, MIR22HG, MKI67, MMP3, MRAP, MSL3B,
MTCO1P12, MXRA5Y, MYBPC1, MYH1, MYH2, MYH7, MYL1, MYL2, MYO18B, MYPN, NAPSB, NEFH, NEIL3, NMRAL2P, NOC2LP1, NPPC, NPTX1, NPY2R, NQO1, NRAP, NT5C1A, NWD2, OLFM3, OSGIN1, PAX5,
PCSK9, PGDP1, PI15, POU1F1, PPFIA2-AS1, PPP1R26P1, PPP1R3A, RAD21L1, RBBP4P2, RBP4, RN7SL650P, RN7SL663P, RN7SL775P, RN7SL81P, RNASE2, RNU6ATAC16P, RPL21P58, RPL7P16, RTL3, RTL9, SAILR, SAMD5, SCD, SCGN, SDR16C5,
SERPINA3, SGCG, SIK1, SIRPD, SKA3, SLA, SLC18A1, SLC46A2, SLC7A11, SLC7A11-AS1, SLN, SMYD1, SP6, SPRR2A, SSTR3, STRIT1, STYXL2, SULT1E1, TBC1D3E, TCL1A, TECTB, TGM5, THRSP, TIPE2, TLR7,
TMT1B, TNNT1, TPSB2, TREML2, TRHR, TRIM16, TRIM16L, TRIM63, TSTD3P, TTK, TUBAP11, UGT1A1, UGT1A6, UMODL1-AS1, UNC45B, XIRP2, XIST, YAP1P1, ZCCHC12, ZFP57, ZIM2, ZNF469, ZNF730, ZNRF3-AS1, ZP2
